Kinase: CAMKK2 (calcium/calmodulin dependent protein kinase kinase 2)
Species: Homo sapiens
Database: KEA3, The Kinase Library library
Content: substrates predicted from peptide-array kinase motifs

Predicted substrates (831):
MAP3K11, TRIM29, MAP3K7, RUNX1T1, P2RX1, SLC9A1, HNRNPA0, AKR1B15, TMIGD2, CCT8, PLEKHM2, RNPC3, SELP, RAPH1, NOLC1, PCBP2, PRKAA1, PRDM2, UBXN4, LIMCH1, PTPRK, CD44, TNS1, HDAC7, RAC2,
BAIAP2L1, EIF4G2, AKR1B1, TXLNA, AGMO, SH3BP5L, KIRREL1, RGPD4, BANF1, PLEC, MOSPD2, TARDBP, VIPAS39, DVL3, GAPVD1, XRCC5, PPHLN1, NHSL3, AKT1S1, NEB, ADRA1D, BRAF, PUF60, RAD1, SRSF8,
CDK17, AP1M1, MAP3K4, EIF3G, CENPQ, TTN, SFPQ, TAF3, TPI1, SIK3, SLC35G2, PDE3A, PKM, WDR83OS, RAPGEF2, CD40, PAK1, ATP5F1A, GPX1, CINP, RAB9A, NEDD1, STAT1, TMEM201, TERF1,
UNC45A, MYL2, RAI1, SYT7, CDK13, NR3C1, NECTIN2, FCER1G, CCM2, EIF3C, BCL2, MYO7B, ALDH2, FAM91A1, BCL9L, RAB3A, SETD2, MYH9, VHL, MYH8, RANBP2, ZNF318, AHNAK2, FNBP1L, GCM1,
GTF2F1, DOCK8, RTKN, UVRAG, FBXL6, MECP2, EPB41L2, AKT1, ARPC4-TTLL3, VIM, HSPA8, MVP, JPH2, HYCC2, CDC25B, SLC4A1, CACNA1S, CAMK1, GNMT, TMEM151A, PPFIBP1, HCN1, UNC5B, HIRA, CPSF6,
AGFG1, LRATD2, CHAMP1, RICTOR, SIPA1L2, MARK3, EP400, RGL2, CYTH3, NCDN, BUB1, VAMP3, ASXL2, SPP1, CDK16, INVS, MAPT, VPS37B, TACC3, ATN1, SIPA1L1, SEPTIN5, PHKB, CAMK4, PLEKHG2,
TKT, BNIP3, TRIM44, BRSK1, RGPD6, DCC, POGZ, EDNRA, EZR, HECTD1, ATF4, ANKRD50, MYH13, NLGN4X, OBSCN, CFL1, TBC1D5, MOB1A, RASA1, PRAG1, CLMP, KCNE1, PA2G4, ANO6, NUFIP2,
RASAL3, ZNF316, SORBS3, AHSA1, AKR1B10, NPR1, PCDH7, IL16, FCGR2A, MEPCE, PTHLH, PPFIBP2, RAB3D, AKNA, PDK1, PLEK, ICE1, ATM, POLR3E, STK38L, TGOLN2, DOCK7, KLHL36, KPNA6, CNN1,
ARHGEF17, KLF5, MARS1, CDT1, PHF12, FAM117B, HSP90B1, CLCN7, ZNF282, CLK3, PTPRD, TICRR, ADARB1, TJP2, RPP38, MTUS1, EPS15L1, FGA, SEPTIN6, CHEK2, JUP, PPP4R4, MTSS2, PSMB7, ETV3,
RHBDF1, GRK4, CHD8, VRK3, DTNA, CDCA5, STMN3, EIF4EBP2, TUBA1C, POU2F1, NOP2, NCOA3, ATG2B, PPP1R3E, CARMIL2, RAB7A, VAC14, UBA1, GTF3C2, OMD, SFRP4, MYL6, KCNAB2, PDS5B, TPD52L2,
RNF5, FGD4, PLCL2, SRSF2, ANXA2, SURF6, PIP5K1C, SLC6A8, ZNF106, WEE1, SLC25A46, MYH1, CREBBP, DNM1L, RYBP, FERMT3, EPHA3, ITGB3, MYO18A, CFL2, AURKB, EPS8L1, UBAP2, QKI, AKT3,
KIAA1217, HMBOX1, RELL1, SIAH1, POLR1G, KRIT1, TBC1D9B, LPIN2, TREML1, AMER1, CAD, SNAP23, ROCK1, MASTL, VCL, TLN1, REEP2, DNMBP, ABI2, RB1, EGFR, RAB6A, ITGB4, EIF4A3, LSM14A,
HNRNPR, PXN, ZNF800, LYST, ARPP21, DHX29, MAPRE2, FASN, PNCK, SYNJ1, COL6A5, MYH3, LIMS1, BORA, RPL6, PCM1, STRADA, CDR2L, SNIP1, YBX1, PIEZO1, ARHGAP21, NKRF, ZNF609, PPIP5K1,
CCNY, ZMYM4, NEO1, CCT5, PIK3R4, PPP4R1, TIAM1, RPS17, IL2RB, MARK2, PARVA, HSP90AB1, ANKHD1, TP53RK, CCKBR, BRD4, TAGLN, RAB37, CYP2E1, JMJD1C, SCYL1, RAB1B, ATP11C, SPTBN2, CNTRL,
DDX17, LRRK2, HASPIN, CISD2, ULK1, ZNF574, FRMD4B, DIP2B, FLYWCH2, NFKB2, EIF3F, DSCAM, IRS1, FBRSL1, ACIN1, TUBA3E, ANAPC1, RAF1, SCAF4, DENND1A, PHLDB1, SLC41A3, TRPC6, CKB, FAM117A,
CASKIN2, FRK, MDM4, CAMSAP2, TUBA4A, SIK1, DLG1, PLK4, CCDC88A, STK11, ATG9A, HS1BP3, PPAN-P2RY11, DAPK3, GLI2, MAP3K3, SNX18, DDX10, RB1CC1, SSH3, TRPM7, PPP2R5D, ZMYM2, ATXN2L, PAK2,
HNRNPK, EOMES, PCDH1, CLCC1, MYBPC2, TUBA1A, PRKAB1, ITSN2, XRN2, FGD1, TENT5D, CAMKK2, TUBA3C, UTP25, PLEKHA7, ZC3HC1, UBR4, PARP10, NOS1AP, PHLPP1, TMEM123, PALLD, NHERF1, ATAD2, LRRFIP1,
HBS1L, WRAP53, SLC12A4, SRRM2, MICALL1, NF1, PIKFYVE, NOTCH1, RABEPK, ARHGEF16, EP300, RAB11FIP1, BANK1, PALM2AKAP2, ATP11B, FOXC2, EFNB2, HSP90AA1, DES, LDHA, TTC7B, GPRIN1, GAK, KCNQ1, SLC12A7,
TENM4, TPX2, SIT1, CACTIN, RAB1A, GDI2, MIA3, HBB, PRMT1, ACTB, CCDC186, TAOK1, EDC4, RPS21, DYRK2, SRRM1, BORCS6, NCAPD3, TOX4, GDAP2, RAC1, TNIK, TAPT1, NCKAP5, INCENP,
SACK1B, ORC1, NOL8, CTBP2, MAST2, MRTFA, MAP2K1, ZC3H13, E2F1, TANC1, LYSMD2, SLC20A2, PTPRU, CLASRP, PARVB, FMNL2, DAXX, SACK1H, FUBP1, CAMK1D, MTSS1, NR1I3, DRG1, ZHX3, DVL2,
TRUB1, PNPO, TAF1C, PTTG1, PLEKHA5, MAP1B, ABL1, SLC12A2, FARP1, ECE1, ENAH, R3HDM2, MIDEAS, ANXA1, AMPD2, TNFRSF19, MKI67, EHBP1, PHB2, AIP, RGPD8, EIF2AK2, RPS12, RPL18, HEXIM2,
CRTC2, LUC7L2, YJU2B, ARPC4, PRKAA2, ZFAND5, NUAK2, CHD1, AMOTL1, CLASP2, ARHGEF12, TIRAP, ESR1, ZNF148, ENDOG, CLSPN, ARGLU1, FOXL2, COG1, DOCK5, CTNNB1, PRRC2B, PASK, CAMK2D, PDZK1,
LIG3, SRSF9, PTPRF, DIP2A, PPP1R12C, USP36, MIEF1, TAOK2, EIF4B, PKP1, GATAD2A, RGS13, TJP1, TRAF7, CRTC1, MIS18BP1, HAUS8, ZBTB20, GIGYF1, HP1BP3, ARL13B, MYCBP2, PHKG2, PEAR1, CAMSAP3,
MINK1, CCDC71, TRA2B, RIMS1, PRR36, PTPN3, NR0B2, ADAMTSL1, RGPD3, MAGEA11, PAK4, NAV2, BABAM1, BCL11B, CYBRD1, FUS, ARHGAP45, RAB8A, ADGRL2, XRCC4, KIAA1671, PELI2, CASKIN1, NECTIN1, SVIL,
DNAJC5, ANGPTL8, SKA3, E2F7, CLIP1, ABI1, MDN1, RAB35, FYB1, NANOG, NUMA1, CENPC, SNRPA1, ADAR, JUNB, PITPNM2, STON2, ASAP1, KPNA1, SLK, WASHC2A, CKAP2, JPH1, EEF1A2, TUBA3D,
RDX, COPB1, POLDIP2, FMN2, RAC3, CREB3L1, KCNQ4, WDR11, CAPG, ZBTB14, TP53, CCT6A, VDAC2, RIF1, ATF7, EEF1G, GIMAP1-GIMAP5, VPS13B, SPEN, KLC3, CDKN2A, SAP130, NFATC2, CCNL1, TMEM245,
CCT7, STK10, PPP6R1, PPFIA1, FBXO38, ZAP70, PPP2R5C, RPL34, BAG6, CPSF7, CLASP1, ARVCF, FHOD1, GPSM2, BTF3, LARP1, EEPD1, GAB2, SAFB2, BICD2, YBX2, MAST3, NUAK1, MPIG6B, RAB3B,
SSH2, IFI16, SBF2, ARMC1, ARHGEF11, CAMK2B, ACTG1, TP53BP1, EFNB1, GLCCI1, BCAR3, EEF1D, HOXB7, HERC1, MYH14, TOR1AIP1, NCOA5, ECT2, DRD2, CCND3, RAB8B, PTH1R, PKD2, FOXK1, MYH6,
SLC12A3, SIK2, CASS4, RAB3C, VTN, FBXO30, BSG, CSNK1E, YBX3, KIF4A, SHANK3, FOXM1, MSN, APLP2, ATF7-NPFF, ARFGEF1, BIN2, GIPC1, UBE2J1, CLCN1, PCNT, UBE2O, USP9X, PLCL1, P4HA1,
MAGED2, PLA2G4A, MAPKAPK2, PRR5, MTFR1L, MED15, HAUS6, MYH4, MYL3, ENPP3, SMG1, NUP88, MAP4K1, INF2, CAMKK1, PEX1, RNF181, SCAF11, TUBA1B, FOXJ3, ADGRL3, BTK, ADRA1A, AFDN, AKT2,
PIK3R1, MSL3, USP19, ENTREP3, EPHA2, LMNA, LRCH4, TNNI3, RGPD5, GPHN, CTNND1, DENND1B, PALMD, UTP15, ANLN, HNRNPA2B1, PLCG2, PPAN, SLITRK4, RFX7, STK26, EEF1A1, LATS1, CDK3, CNOT12,
MAMLD1, PELP1, SHANK1, MOB1B, LRBA, CD247, CENPI, CRIM1, EIF3CL, EPG5, ROCK2, VAMP2, TRIP12, NR2C1, KRT18, SCML2, MAPKAPK3, PPIP5K2, SPTAN1, TAGLN2, IKBKE, CAMK2A, PTPRM, PKP3, MYH2,
SPIRE2, SLC12A1, ANKRD12, WASHC2C, NCOR1, EIF4EBP1, MYH7, CORO1A, STK4, RHBDD1, PAPOLG, EPN1, PACRGL, ETS2, KDM5A, CACYBP, PSMD1, SRGAP2, NUP35, PPP1R11, MELK, RELA, PKP4, STK38, JPT1,
AGAP2, BRSK2, EIF4EBP3, MYO1E, DVL1, SNRPC
